Phenotype: chronological lifespan: decreased (part 4 of 4)
Species: Saccharomyces cerevisiae S288C
Database: Saccharomyces Genome Database phenotype annotations
Description: The number of days that a culture remains viable in stationary phase.
Child terms with annotated genes: chronological lifespan: decreased (menadione) (6); chronological lifespan: decreased (glutamine) (1); chronological lifespan: decreased (resveratrol) (2); chronological lifespan: decreased (curcumin) (1); chronological lifespan: decreased (4-hydroxy-TEMPO) (3); chronological lifespan: decreased (sirolimus) (2); chronological lifespan: decreased (hydrogen sulfide) (1); chronological lifespan: decreased (ginsenoside Rg1) (1)

Genes whose perturbation gives this phenotype, continued:
- RPP2A (ribosomal protein P2 RPP2A): null, systematic mutation set PMID:29575540
- HSV2 (phosphatidylinositol-3,5-bisphosphate binding protein HSV2): null, competitive growth PMID:24586198
- QRI7 (putative N(6)-L-threonylcarbamoyladenine synthase): null, systematic mutation set PMID:24151994; null, competitive growth PMID:24586198
- SXM1: null, competitive growth PMID:24586198; null, systematic mutation set PMID:29575540
- GLC3: null, competitive growth PMID:24586198; null, systematic mutation set PMID:29575540
- TIF1: null, systematic mutation set PMID:20883526
- MEC3: null, systematic mutation set PMID:24151994
- AIM34: null, systematic mutation set PMID:24151994
- PTC7 (type 2C protein phosphatase PTC7): null, classical genetics, null mutant has a shorter mean CLS (6.8 ± 0.4 days) compared to wt (12.7 ± 0.7 days) PMID:28357388
- NMD2: null, competitive growth PMID:24586198
- VAM3: null, systematic mutation set PMID:24151994
- MRX7: null, competitive growth PMID:24586198
- TDA9: null, systematic mutation set PMID:24151994
- TPS2: null, classical genetics, calorie restriction (YP medium with 0.2% glucose) PMID:22783207; null, systematic mutation set PMID:24151994; null, systematic mutation set PMID:29575540
- SLS1: null, systematic mutation set PMID:24151994
- MVP1: null, systematic mutation set PMID:29575540
- SOD1: null, classical genetics PMID:20832724
- SIC1: null, systematic mutation set, strong CLS shortening in non-restricted (2%) glucose with >3 days difference compared to wt PMID:20421943; null, classical genetics PMID:21076178; null, systematic mutation set PMID:24151994
- MSS51: null, systematic mutation set PMID:24151994
- CDC26: null, classical genetics PMID:15514051
- YOL118C: null, systematic mutation set PMID:29575540
- SIR2: null, classical genetics, ethanol-containing minmal medium, minor reduction in lifespan PMID:16286010; null, classical genetics PMID:20832724; null, classical genetics, low nitrogen PMID:22738658; 2 more
- VPS62: null, systematic mutation set, weaker CLS shortening in non-restricted (2%) glucose with 3 days or less difference compared to wt PMID:20421943
- ADY3: null, systematic mutation set PMID:24151994
- JHD2: activation, classical genetics, significant shorter chronological lifespan relative to wt PMID:36167807
- RCM1: null, systematic mutation set PMID:29575540
- INO4: null, systematic mutation set PMID:24151994
- RNR3: null, systematic mutation set PMID:20883526; null, systematic mutation set PMID:24151994
- UTH1: null, systematic mutation set PMID:24151994
- PKR1: null, systematic mutation set PMID:29575540
- WWM1: null, systematic mutation set PMID:29575540
- INA22: null, systematic mutation set, strong CLS shortening in non-restricted (2%) glucose with >3 days difference compared to wt PMID:20421943
- SUR2: null, systematic mutation set PMID:29575540; null, classical genetics, decreased survival relative to wt, lac1-Δ and lag1-Δ cells; significantly extended in a sit4-Δ backg PMID:39719180
- GCN5: null, classical genetics, survival during aging strongly reduced; spermiidine increases survival during early aging (day 15-25 PMID:19801973; null, systematic mutation set, strong CLS shortening in non-restricted (2%) glucose with >3 days difference compared to wt PMID:20421943; null, systematic mutation set PMID:20883526; 2 more
- RXT3: null, competitive growth PMID:24586198
- DSC3 (Dsc3p): null, competitive growth PMID:24586198
- MRPL49 (mitochondrial 54S ribosomal protein bL21m MRPL49): null, systematic mutation set PMID:24151994
- SAP30: null, classical genetics, slight decrease relative to wildtype; spermidine does not impact survival PMID:19801973
- PCP1: null, systematic mutation set PMID:24151994
- COQ2: null, systematic mutation set PMID:24151994; null, large-scale survey, one of the top 30 short-lived strains lacking a single nuclear-encoded mitochondrial gene; CLS of 6  PMID:37086368
- CTR1: null, systematic mutation set PMID:24151994
- CHS7: null, competitive growth PMID:24586198
- MSN2: null, competitive growth PMID:24586198
- MRP1: null, large-scale survey, one of the top 30 short-lived strains lacking a single nuclear-encoded mitochondrial gene; CLS of 14 PMID:37086368
- GAL80: null, competitive growth PMID:24586198
- DYN3: null, competitive growth PMID:24586198; null, systematic mutation set PMID:29575540
- PET117: null, systematic mutation set PMID:24151994; null, systematic mutation set PMID:29575540
- DHH1: null, homozygous diploid, large-scale survey PMID:21447998; null, systematic mutation set PMID:24151994
- LMO1: null, competitive growth PMID:24586198; null, systematic mutation set PMID:29575540; null, large-scale survey, one of the top 30 short-lived strains lacking a single nuclear-encoded mitochondrial gene; CLS of 24 PMID:37086368
- NNK1: null, competitive growth PMID:24586198
- LAM5: null, systematic mutation set PMID:29575540
- RRT12: null, systematic mutation set PMID:24151994
- SHS1: null, systematic mutation set PMID:24151994
- UBC8: null, systematic mutation set PMID:20883526; null, systematic mutation set PMID:24151994; null, competitive growth PMID:24586198
- IMP2: null, systematic mutation set PMID:24151994
- COQ5: null, homozygous diploid, large-scale survey PMID:21447998; null, systematic mutation set PMID:24151994; null, systematic mutation set PMID:29575540; 1 more
- IRE1: null, classical genetics, stationary phase, reduced viability, calculated using survival curves and integrals based on PI staining and by spot a PMID:31346745
- RML2: null, systematic mutation set PMID:24151994
- MRP51: null, systematic mutation set PMID:24151994
- HST2: null, classical genetics, standard laboratory conditions PMID:22738658
- EHD3: null, systematic mutation set PMID:24151994
- PDB1: null, systematic mutation set PMID:24151994
- PCA1: null, systematic mutation set PMID:24151994
- FAR8: null, systematic mutation set PMID:29575540
- SNF6: null, systematic mutation set PMID:29575540
- COG5: null, competitive growth PMID:24586198
- RPL21A: null, systematic mutation set PMID:24151994
- PEX14: null, systematic mutation set, weaker CLS shortening in non-restricted (2%) glucose with 3 days or less difference compared to wt PMID:20421943
- YLR374C: null, systematic mutation set PMID:29575540
- TCM62: null, systematic mutation set, strong CLS shortening in non-restricted (2%) glucose with >3 days difference compared to wt PMID:20421943
- INP51: null, classical genetics, oleate-containing media (0.1%), median lifespan reduced from 15 days in wt to 10 days in the null, while maximal lifespans are equiv PMID:31273644
- SDD4: null, competitive growth PMID:24586198
- DPB3: null, systematic mutation set PMID:24151994
- MNR2: null, systematic mutation set PMID:24151994
- MSY1: null, systematic mutation set PMID:24151994
- YCL042W: null, competitive growth PMID:24586198
- MAK3 (peptide alpha-N-acetyltransferase MAK3): null, competitive growth PMID:24586198
- SYC1: null, systematic mutation set, strong CLS shortening in non-restricted (2%) glucose with >3 days difference compared to wt PMID:20421943
- PMP3: null, systematic mutation set PMID:24151994
- BDF1: null, systematic mutation set PMID:24151994
- SNF2: null, systematic mutation set PMID:24151994
- VMA1: null, systematic mutation set PMID:24151994
- CNE1: null, systematic mutation set PMID:24151994
- YJL028W: null, competitive growth PMID:24586198
- RCO1: null, systematic mutation set PMID:29575540
- XRN1: null, systematic mutation set PMID:24151994
- ASF1: null, classical genetics PMID:20832724
- SAS2: null, classical genetics, standard winemaking conditions PMID:22738658
- AAT2: null, systematic mutation set PMID:24151994
- SOV1: null, systematic mutation set PMID:24151994
- SWI3: null, systematic mutation set PMID:24151994
- RMD9: null, systematic mutation set PMID:24151994; null, classical genetics, reduction in CLS relative to wt PMID:38713053; null, classical genetics, postmitotic, reduction in postmitotic cellular lifespan; survival <10% on day 5 and 6 compared to 100% for wt cel PMID:39273040
- GPM2: null, systematic mutation set PMID:24151994
- HFL1: null, competitive growth PMID:24586198
- SIF2: null, systematic mutation set, strong CLS shortening in non-restricted (2%) glucose with >3 days difference compared to wt PMID:20421943; null, homozygous diploid, large-scale survey PMID:21447998; null, systematic mutation set PMID:24151994
- SPP1: null, competitive growth PMID:24586198
- AIM11: null, competitive growth PMID:24586198
- SPF1 (ion-transporting P-type ATPase SPF1): null, systematic mutation set PMID:24151994
- HUR1: null, systematic mutation set PMID:24151994
- DIA4: null, homozygous diploid, large-scale survey PMID:21447998
- APM1: null, systematic mutation set PMID:20883526
- HRB1: null, competitive growth PMID:24586198
- ADE8: null, systematic mutation set PMID:24151994; null, competitive growth PMID:24586198
- RPS18B: null, systematic mutation set PMID:29575540
- ANP1: null, systematic mutation set PMID:24151994
- LSM6: null, systematic mutation set PMID:24151994
- MRPL25: null, systematic mutation set PMID:24151994; null, systematic mutation set PMID:29575540
- MET7: null, systematic mutation set PMID:24151994
- YPS7: null, competitive growth PMID:24586198
- OAR1: null, systematic mutation set PMID:29575540
- VMA5 (H(+)-transporting V1 sector ATPase subunit C): null, systematic mutation set PMID:24151994
- MRX10 (Mrx10p): null, large-scale survey, one of the top 30 short-lived strains lacking a single nuclear-encoded mitochondrial gene; CLS of 24 PMID:37086368
- CYC3: null, homozygous diploid, large-scale survey PMID:21447998; null, systematic mutation set PMID:24151994
- OPI8: null, systematic mutation set PMID:29575540
- COX16: null, homozygous diploid, large-scale survey PMID:21447998
- FUN12: null, systematic mutation set PMID:24151994
- COX12: null, systematic mutation set PMID:24151994
- GIP2: null, competitive growth PMID:24586198
- IDH2: null, classical genetics, glucose (2%), significant reduction in the CLS of the null mutant relative to wt under non-restricted conditions PMID:38717792
- BRE5: null, systematic mutation set PMID:29575540
- CAL4 (Cal4p): null, competitive growth PMID:24586198
- MRPL37 (mitochondrial 54S ribosomal protein mL54 MRPL37): null, systematic mutation set PMID:24151994
- MRPL27: null, systematic mutation set PMID:24151994
- OXR1: null, competitive growth PMID:24586198
- DOC1: null, classical genetics PMID:15514051; null, systematic mutation set PMID:24151994; null, systematic mutation set PMID:29575540; 1 more
- SAG1: null, systematic mutation set, strong CLS shortening in non-restricted (2%) glucose with >3 days difference compared to wt PMID:20421943; null, systematic mutation set PMID:24151994
- YCR099C: null, systematic mutation set PMID:29575540
- PFK1: null, systematic mutation set PMID:24151994; null, classical genetics, glucose (0.5%), caloric restriction-mediated extension of CLS is absent in the null mutant PMID:38717792
- WHI3: null, homozygous diploid, large-scale survey PMID:21447998
- GON7: null, systematic mutation set PMID:24151994; null, systematic mutation set PMID:29575540
- PSD2: null, systematic mutation set PMID:24151994; null, competitive growth PMID:24586198
- RPL16A: null, systematic mutation set PMID:29575540
- TBS1: null, systematic mutation set PMID:29575540
- GSH1 (glutamate--cysteine ligase): null, systematic mutation set PMID:24151994; null, classical genetics, glucose supplemented YPD, lifespan greatly decreased for mutants cultured in high (10%) glucose; in 0.5% or 2% glucose lifespa PMID:29277922
- SIM1: null, competitive growth PMID:24586198; null, systematic mutation set PMID:29575540
- TPS1: null, classical genetics, calorie restriction (YP medium with 0.2% glucose) PMID:22783207; null, systematic mutation set PMID:24151994
- CBS2: null, systematic mutation set PMID:24151994
- MRPL8: null, systematic mutation set PMID:24151994
- RCI37: null, homozygous diploid, large-scale survey PMID:21447998
- SPE1: null, classical genetics, reversed by supplementation with spermidine or putrescine PMID:19801973; null, classical genetics, glucose-containing media (0.05%), partial reduction of glucose restriction-mediated chronological lifespan extension in the null mutan PMID:39117797; null, classical genetics, nitrogen starvation, nitrogen starvation (fasting)-mediated chronological lifespan extension is abolished in the null mut PMID:39117797
- SPO1: null, systematic mutation set PMID:24151994
- MRPL13: null, homozygous diploid, large-scale survey PMID:21447998; null, systematic mutation set PMID:24151994
- RHO2: null, systematic mutation set PMID:24151994
- CCW12: null, systematic mutation set PMID:29575540
- STO1: null, systematic mutation set PMID:24151994
- CUE1: null, competitive growth PMID:24586198
- CSC1: null, competitive growth PMID:24586198
- CTT1: overexpression, classical genetics, slight decrease relative to wildtype; overexpression of CTT1 and SOD1 increases lifespan by 10% PMID:12586694
- RPE1: null, systematic mutation set PMID:29575540
- SYO1: null, systematic mutation set PMID:24151994
- SSZ1: null, systematic mutation set PMID:24151994
- RPL43B: null, systematic mutation set PMID:29575540
- PRK1: null, homozygous diploid, large-scale survey PMID:21447998
- SGT2: null, systematic mutation set PMID:20883526
- RSC2: null, systematic mutation set PMID:24151994
- RAD9: null, classical genetics, nutrient limitation, die more rapidly than wildtype PMID:17710147
- SCO1: null, systematic mutation set PMID:24151994
- FUM1: null, systematic mutation set PMID:24151994; null, systematic mutation set PMID:29575540; null, classical genetics, glucose (2%), significant reduction in the CLS of the null mutant relative to wt under non-restricted conditions PMID:38717792
- YMR114C: null, systematic mutation set PMID:29575540
- RRG1: null, homozygous diploid, large-scale survey PMID:21447998
- HOF1: null, systematic mutation set PMID:24151994
- SSQ1: null, systematic mutation set PMID:24151994; null, large-scale survey, one of the top 30 short-lived strains lacking a single nuclear-encoded mitochondrial gene; CLS of 9  PMID:37086368
- TPK2: null, classical genetics, significant shorter chronological lifespan relative to wt PMID:36167807
- KNS1 (serine/threonine protein kinase KNS1): null, systematic mutation set PMID:24151994
- YFR006W: null, systematic mutation set PMID:29575540
- PAC1: null, systematic mutation set PMID:29575540
- RPS1A: null, systematic mutation set PMID:29575540
- GFD2: null, systematic mutation set PMID:24151994
- ECM34: null, systematic mutation set, strong CLS shortening in non-restricted (2%) glucose with >3 days difference compared to wt PMID:20421943
- PHO85: null, systematic mutation set, strong CLS shortening in non-restricted (2%) glucose with >3 days difference compared to wt PMID:20421943; null, systematic mutation set PMID:24151994
- PUP2: reduction of function, classical genetics PMID:30940569
- SOD2: null, systematic mutation set PMID:20883526; null, classical genetics PMID:21076178; null, classical genetics, 100% mortality by 14th day; supplementation with 3 mM TEMPO increases survival on days 4 and 6 PMID:36529401; 1 more
- GRX4: null, systematic mutation set PMID:24151994
- BCK2: null, competitive growth PMID:24586198
- XBP1: null, classical genetics, chronological lifespan extension by caloric restriction is reduced relative to wild type PMID:24126084
- YFR018C (uncharacterized protein): null, competitive growth PMID:24586198
- MRP20: null, systematic mutation set PMID:24151994
- GPX2: null, classical genetics PMID:33555225
- MLS1: null, systematic mutation set PMID:24151994; null, classical genetics, glucose (0.5%), caloric restriction-mediated extension of CLS is absent in the null mutant PMID:38717792
- MOG1: null, systematic mutation set PMID:24151994
- SHM1 (glycine hydroxymethyltransferase SHM1): null, systematic mutation set PMID:20883526
- PAF1: null, systematic mutation set PMID:24151994; null, classical genetics, SDC with 0.5% glucose, CLS is shortened relative to wt during caloric restriction PMID:37796660
- MON1: null, systematic mutation set PMID:24151994
- ATG4: null, systematic mutation set PMID:24151994
- RSM23: null, systematic mutation set PMID:24151994
- PUT1: null, classical genetics PMID:34442729
- DOT1: null, systematic mutation set PMID:24151994
- SDS3 (Sds3p): null, classical genetics, slight decrease relative to wildtype; spermidine does not impact survival PMID:19801973
- SGF11: null, systematic mutation set PMID:29575540
- MSW1: null, systematic mutation set PMID:20883526; null, systematic mutation set PMID:24151994
- ATP22: null, systematic mutation set PMID:24151994
- LCB5: null, systematic mutation set PMID:24151994
- FET3: null, systematic mutation set, strong CLS shortening in non-restricted (2%) glucose with >3 days difference compared to wt; caloric PMID:20421943
- UFD4: null, competitive growth PMID:24586198
- COX10: null, systematic mutation set PMID:24151994; null, large-scale survey, one of the top 30 short-lived strains lacking a single nuclear-encoded mitochondrial gene; CLS of 10 PMID:37086368
- COQ3: null, systematic mutation set PMID:24151994; null, large-scale survey, one of the top 30 short-lived strains lacking a single nuclear-encoded mitochondrial gene; CLS of 15 PMID:37086368
- DOA1: null, systematic mutation set PMID:24151994
- ALD3 (aldehyde dehydrogenase (NAD(+)) ALD3): null, systematic mutation set, strong CLS shortening in non-restricted (2%) glucose with >3 days difference compared to wt PMID:20421943
- RPL34B: null, systematic mutation set PMID:24151994
- FOB1: null, competitive growth PMID:24586198
- BUR2: null, systematic mutation set PMID:24151994
- ISF1: null, systematic mutation set PMID:24151994
- SUV3: null, systematic mutation set PMID:24151994
- RBD2: null, systematic mutation set PMID:29575540
- RMD1: null, systematic mutation set PMID:24151994; null, competitive growth PMID:24586198
- RPS12: null, systematic mutation set PMID:24151994
- RRG7: null, systematic mutation set PMID:24151994
- MSS2 (Mss2p): null, systematic mutation set PMID:24151994
- VAC17: null, systematic mutation set PMID:24151994
- RAD27: null, systematic mutation set PMID:20883526; null, systematic mutation set PMID:24151994
- YOR277C: null, competitive growth PMID:24586198
- QCR7 (ubiquinol--cytochrome-c reductase subunit 7): null, homozygous diploid, large-scale survey PMID:21447998; null, systematic mutation set PMID:24151994
- RMD5: null, systematic mutation set PMID:24151994; null, competitive growth PMID:24586198
- YNL115C: null, competitive growth PMID:24586198; null, systematic mutation set PMID:29575540
- NTH1: null, classical genetics, calorie restriction (YP medium with 0.2% glucose) PMID:22783207
- NPL6: null, systematic mutation set PMID:24151994
- PIG2: null, competitive growth PMID:24586198
- SWD3: null, homozygous diploid, large-scale survey PMID:21447998
- ADE2 (phosphoribosylaminoimidazole carboxylase ADE2): null, systematic mutation set PMID:24151994; null, competitive growth PMID:24586198
- MSS1 (Mss1p): null, competitive growth PMID:24586198
- RPS21A: null, systematic mutation set PMID:29575540
- EUG1: null, systematic mutation set PMID:24151994
- UBP2: null, systematic mutation set PMID:29575540
- IMP1: null, systematic mutation set PMID:24151994
- CLN2: null, systematic mutation set PMID:24151994; null, systematic mutation set PMID:29575540
- ASI3: null, competitive growth PMID:24586198
- GEP3: null, systematic mutation set PMID:24151994
- TIF2: null, systematic mutation set PMID:20883526
- NIF3: null, large-scale survey, one of the top 30 short-lived strains lacking a single nuclear-encoded mitochondrial gene; CLS of 20 PMID:37086368
- EAF6: null, systematic mutation set PMID:29575540
- PSP2: null, competitive growth PMID:24586198; null, systematic mutation set PMID:29575540
- SIS2: null, systematic mutation set PMID:29575540
- CIT3: null, classical genetics, glucose (2%), significant reduction in the CLS of the null mutant relative to wt under non-restricted conditions PMID:38717792
- ATG5: null, systematic mutation set, strong CLS shortening in non-restricted (2%) glucose with >3 days difference compared to wt; fully e PMID:20421943; null, systematic mutation set PMID:24151994; null, competitive growth PMID:24586198; 1 more
- SPT7: null, systematic mutation set PMID:24151994; null, classical genetics PMID:33831401
- CDC10: null, systematic mutation set PMID:24151994
- MSK1: null, systematic mutation set PMID:24151994; null, systematic mutation set PMID:29575540
- FAR11: null, systematic mutation set PMID:29575540
- STE50: null, systematic mutation set PMID:24151994
- VPS24 (ESCRT-III subunit protein VPS24): null, systematic mutation set, strong CLS shortening in non-restricted (2%) glucose with >3 days difference compared to wt PMID:20421943; null, systematic mutation set PMID:24151994
- TEC1: null, classical genetics, obvious only after prolonged stay of cells in stationary phase PMID:21840851
- GPB2: null, systematic mutation set PMID:24151994
- CBP2: null, systematic mutation set PMID:24151994
- RPS21B: null, systematic mutation set PMID:24151994
- VPS35 (retromer subunit VPS35): null, systematic mutation set PMID:24151994
- NAM2: null, homozygous diploid, large-scale survey PMID:21447998; null, systematic mutation set PMID:24151994
- EAP1: null, systematic mutation set PMID:24151994
- VTA1: null, systematic mutation set PMID:29575540
- CUE3: null, systematic mutation set PMID:24151994
- RSM19: null, homozygous diploid, large-scale survey PMID:21447998; null, systematic mutation set PMID:24151994
- ATG7: null, classical genetics, synthetic minimal medium, chronological lifespan is not decreased in rich medium; mutant phenotype is also observed in the W30 PMID:19302372; null, systematic mutation set, strong CLS shortening in non-restricted (2%) glucose with >3 days difference compared to wt; fully e PMID:20421943; null, classical genetics, standard 2% glucose minimal medium, autophagy is required for extension of life span during caloric restriction PMID:23337777; 1 more
- APA1: null, systematic mutation set PMID:24151994
- EPT1: null, systematic mutation set PMID:29575540
- IRA2: null, systematic mutation set PMID:24151994; null, classical genetics, raffinose, decreased survival relative to wild-type cells, that have a relatively long lifespan in raffinose, a PMID:33901283
- MOH1: null, systematic mutation set PMID:24151994
- BCK1 (mitogen-activated protein kinase kinase kinase BCK1): null, systematic mutation set PMID:24151994
- RPL31A: null, systematic mutation set PMID:20883526
- PAC11: null, competitive growth PMID:24586198
- CAX4: null, systematic mutation set PMID:24151994
- DCK1: null, competitive growth PMID:24586198
- ADE17: null, systematic mutation set, weaker CLS shortening in non-restricted (2%) glucose with 3 days or less difference compared to wt PMID:20421943
- GEP4: null, systematic mutation set PMID:24151994
- ELO2 (fatty acid elongase ELO2): null, systematic mutation set PMID:24151994
- ELP3: null, systematic mutation set PMID:29575540
- MPP6: null, systematic mutation set PMID:24151994
- NFU1: null, systematic mutation set, strong CLS shortening in non-restricted (2%) glucose with >3 days difference compared to wt; caloric PMID:20421943
- MPD2: null, competitive growth PMID:24586198

Further genes annotated to more specific terms (6):
- GIS1 (histone demethylase GIS1)
- MSN4 (stress-responsive transcriptional activator MSN4)
- SSE1 (adenyl-nucleotide exchange factor SSE1)
- TOR2 (phosphatidylinositol kinase-related protein kinase TOR2)
- YAP1 (DNA-binding transcription factor YAP1)
- YPK2 (putative protein kinase YPK2)
